Organism: Homo sapiens
Source: ChEA3 tissue library, colon
Content: genes co-expressed with the factor in samples of this tissue

Co-expressed genes (300):
TFF3, SLC25A47P1, MED15P5, UBTFL11, ATP5PO, CTD-2006C1.10, EGLN1P1, TUBAL3, KRT14, RP5-1166A24.1, ACAA2, RP11-1036E20.7, BSG, RP11-16L9.1, SLC52A3, IL32, WTAPP1, RPS26P11, OR7E162P, RP11-1021N1.1, ZMYND12, EFNA4, ZNF209P, CTC-534B23.1, OR8I1P,
RPS26P30, AQP8, RP11-497K15.1, ARV1, RP11-1094M14.7, CBY3, RP11-269G24.8, MAP10, TBC1D3P2, CTB-134H23.3, KIR2DL4, KLHL32, MAIP1, PGM5P4, IMP3, ART1, CNGA1, RP11-445J14.1, FAAH, DHRS7B, OCIAD2, PGBDF, C15orf61, ZSWIM4, KRT18P9,
CHMP2B, CLYBL, MTCO1P15, PRAP1, SPDEF, TMEM126A, LRRC37A5P, RPS15, ACOX3, RPSAP76, RPS15AP6, CIB1, DORIP1, HGH1, ABCC6P1, RPP25, UQCR10, IL31RA, POLE4, SCGB2A1, TIMM10B, RFESDP1, OCEL1, ANXA2P1, BCKDHA,
RWDD3, RP5-862P8.3, RXRG, KRT18P14, TMPRSS4, MED29, MYL12B, CTSA, HSD17B10, NCBP2AS2, RAB6C-AS1, SFN, RABAC1, DCTPP1, PRRT3, SHPK, KRT84, AC006116.22, COX7A2, SMIM22, RP11-599B13.6, CBLN4, SPTSSA, PEX11G, PRMT7,
RMDN2, RP11-404K5.2, AC009133.22, LRRC47, BOLA2B, CTC-563A5.4, MGST2, TZMP1, GGT6, CNFN, SPATC1L, CHADL, LEMD3, BLNK, DYNLT2B, RP11-476M19.1, SMUG1, SPSB1, PDCL, NOG, PTGER2, NALF1, SNAPC5, RPL36AL, CRBN,
TMX2-CTNND1, CDNF, TLDC2, SLC7A4, C19orf25, EIF1, RP11-748H22.2, KRT18P34, SLC25A5, FDX1, DPP3, METTL25, PDE6G, TMEM238L, TMED9, GDPD2, MED30, AGK, MRPS6, COX8A, HEATR3, BCL2L10, PLA2G10, TMEM42, TSPAN7,
IL9R, NDRG2, RP11-111K18.1, WWP1P1, PMS2P7, CD58, DEGS2, GAPDHP2, ZXDA, WDR48, DHRS7, CTD-2013N17.1, PSEN2, NDUFB2, PSMC1P6, POLR2L, HMGN5, PBLD, IGHMBP2, TMEM11, SIK3, MARK2, RP11-81A22.5, NUDT8, RNF181,
THAP7, EPDR1, DHRSX, KRT8P34, YWHAZP5, WDR20, SIGIRR, CLVS1, HRCT1, PRIMPOL, DEDD, PRR34, SLC38A12, ABHD14A-ACY1, MPC1, POLD4, ZNF479, SLC25A20, RP11-592N21.1, U2AF1, CES2, KRT8P50, FRMD1, HSP90AB4P, ATP6V1G1,
CDC123, GRID2IP, TMA16, KRT8P2, LSM2, RP11-393I2.2, RP11-759L5.2, SKIDA1, NPM1P37, AC125238.2, RCE1, PPIC, VPS37B, NTRK1, GSTP1, BCAP31P1, CKLF, SAPCD2P2, XYLB, FABP5P11, SMPDL3A, TEFM, RNF121, TMEM185A, RP11-346C16.2,
FAM120AOS, STBD1, ZDHHC4, GAPDHP70, YWHAZP4, RBM45, DIO3, CCL7, SLC25A38, ZNF596, COX16, DECR2, TM6SF2, SLC66A3, MB, GPR108, NDUFC1, ZBTB49, CTC-484M2.1, C11orf52, RP11-756P10.3, LAD1, ELMO3, AC096664.1, HIC1,
GAPDHP40, AP000687.1, IL2RG, NOXO1, BCL2L2-PABPN1, ING2, CSTF1, HOXA11, HSPE1, TCEA1, PCDH19, PIP5KL1, C1QTNF12, ELP3, MED31, TMEM25, NPM1P21, ATG5, TPM3P1, HINT2, SLC39A4, ZNF771, HSD17B1, GFOD1, ACBD3,
RRAS, MRPL48, RBKS, CREB3L4, KRT8P46, IGFALS, LRRTM1, ABI3, RAB19, LPCAT4, YBX1P10, SP2, C11orf24, SPINK2, PNLIPRP2, TMEM53, ZP1, IKBKB, MRS2, VRK3, CH17-270A2.2, CYP4F11, SDHAP1, Z83313.1, MTCO2P12

Transcription factor: FOXE3 (forkhead box E3)
